DVL2
Homo sapiens, Harmonizome dataset Pathway Commons Protein-Protein Interactions

dishevelled segment polarity protein 2. This gene encodes a member of the dishevelled (dsh) protein family. The vertebrate dsh proteins have approximately 40% amino acid sequence similarity with Drosophila dsh. This gene encodes a 90-kD protein that undergoes posttranslational phosphorylation to form a 95-kD cytoplasmic protein, which may play a role in the signal transduction pathway mediated by multiple Wnt proteins. The mechanisms of dishevelled function in Wnt signaling are likely to be conserved among metazoans. [provided by RefSeq, Jul 2008] (NCBI Entrez Gene Database, 1856)

Link: http://www.ncbi.nlm.nih.gov/gene/1856
Set type: interacting protein
Association: protein-protein associations from low-throughput or high-throughput protein-protein interaction data
Measurement: association by data aggregation

Genes (264):
A2ML1, ACACA, ADAM22, AHCYL1, AHCYL2, AKT1, ANXA1, AP1M1, AP2M1, APBB1IP, APC, ARHGEF39, ARR3, ARRB1, ARRB2, ATN1, AXIN1, AZGP1, BAG3, BAHD1, BAMBI, C1orf35, CCDC33, CCDC85B, CCDC85C,
CDC42, CPSF7, CPVL, CRY1, CSNK1A1, CSNK1A1L, CSNK1D, CSNK1E, CSNK1G1, CSNK1G2, CSNK1G3, CSNK2A1, CSNK2A2, CSNK2B, CSTA, CTBP2, CTHRC1, CTNNB1, CTSD, CUL2, CUL3, DAAM1, DAB2, DACT1, DCC,
DDB1, DDI1, DIXDC1, DOCK1, DOCK7, DPPA2, DVL1, DVL3, DYNLT1, EFNB1, EFNB2, EFNB3, EIF1B, ELAVL1, ELOA2, ELOB, ENKD1, EPHB1, EPHB2, EPHB3, EPHB4, EPHB6, EZR, FAM110B, FAM110C,
FAM199X, FARP2, FLNB, FYN, FZD1, FZD10, FZD2, FZD3, FZD4, FZD5, FZD6, FZD7, FZD8, FZD9, G3BP1, GABARAP, GABARAPL1, GDI2, GGCT, GSK3B, HMMR, IQGAP1, IRS1, IRS2, ITCH,
ITSN1, KCMF1, KLHDC3, KLHL12, LRCH2, LRP5, LRP6, LRRK2, LYN, MAGOHB, MAP1LC3A, MAP3K1, MCC, MCM7, MCRS1, MTA2, MYC, NCK1, NEDD9, NHLRC1, NKD1, NKD2, NTN1, NUMA1, PARD3,
PARD6A, PCBD1, PCBP1, PDPK1, PER1, PI4K2A, PIP5K1A, PIP5K1B, PIP5K1C, PITPNA, PLA2G12A, PLCG1, PLK1, POLI, PPM1A, PPP1CA, PPP1CB, PPP1CC, PPP1R13B, PPP6R3, PRDX4, PRICKLE1, PRICKLE3, PRKCA, PRKCB,
PRKCG, PRMT5, PRPF3, PTK2, PTOV1, PTPN13, RAC1, RAP1A, RAP1B, RASAL2, RASSF10, RASSF7, RASSF9, RBBP4, RBFOX1, RBPMS, RBX1, RHOA, RHOB, RHOC, RHOXF2, RNF185, RNPS1, ROR2, RUNX2,
RUSC1, S100A14, S100A7, SACK1B, SACK1D, SACK1H, SAPCD2, SAV1, SDC4, SEC13, SEC16A, SERPINB3, SERPINB4, SIRT1, SMAD3, SMR3B, SMURF1, SMURF2, SNF8, SNIP1, SNX22, SNX24, SORBS3, SPRR2E, SQSTM1,
SRC, SRRM2, STK3, STOX2, TAFAZZIN, TARS1, TCOF1, TFDP1, THAP1, TIFA, TIRAP, TP53, TP53BP2, TPM3, TRAF2, TRIM29, TRIO, U2AF2, UBAC1, UBC, UIMC1, UNC45A, USP5, USP9X, USP9Y,
VANGL1, VAV1, VAV2, VAV3, VHL, VPS13B, WAS, WASL, WDR5, WNT1, WNT10A, WNT10B, WNT11, WNT16, WNT2, WNT2B, WNT3, WNT3A, WNT4, WNT5A, WNT5B, WNT6, WNT7A, WNT7B, WNT8A,
WNT8B, WNT9A, WNT9B, WWOX, WWTR1, YES1, ZBTB48, ZBTB8A, ZBTB8B, ZGPAT, ZNF165, ZNF250, ZNF263, ZSWIM8
